Gene set: carboxy-lyase activity (GO:0016831)
Species: Caenorhabditis elegans
Database: WormEnrichr library Coexpression Predicted GO Molecular Function 2018
Set type: genes predicted for the term from their co-expression with genes already linked to it

Genes (65):
rpl-13A cnt-1 eelo-2 cpl-1 ubq-2 fars-1 ipgm-1 mdh-1 ears-1 tufm-2 abhd-3.1 spl-1 rme-1 rps-3 rpl-18 pas-7 lin-41 fat-2 kdin-1 unc-11 vps-35 aco-2 alh-6 rps-5 F09E5.3
ivd-1 gpi-1 T04A8.7 bcat-1 vps-54 ltah-1.2 rplp-0 cars-1 gsy-1 tars-1 alh-11 ads-1 sqv-4 rskn-1 F25B5.3 fce-1 pitr-1 cgt-2 cpr-6 nuo-5 rpl-13 spl-3 pph-5 kat-1 ola-1
erfa-3 rpl-35 hsp-1 cpz-1 sec-23 prel-3 gob-1 eat-6 pept-3 hsp-6 tpi-1 npr-28 tsn-1 rack-1 rps-14
